Organism: Mus musculus
Source: miEAA, NPInter mature

microRNAs (1):
mmu-miR-6240

microRNA set: Pcdhgb5
